# bent DNA binding

Organism: Drosophila melanogaster
Source: Gene Ontology annotations
Aspect: molecular function
Evidence codes: IBA biological aspect of ancestor; IDA direct assay

Binding to DNA in a bent conformation.

Genes annotated directly (3):
- Pbp45 (PSEA-binding protein 45kD): enables, IDA PMID:10908334
- Pbp49 (PSEA-binding protein 49kD): enables, IDA PMID:10908334; IBA
- Pbp95 (PSEA-binding protein 95kD): enables, IDA PMID:10908334

Identifier: GO:0003681
Parent terms: is a DNA binding
